Organism: Homo sapiens
Source: Harmonizome dataset COMPARTMENTS Text-mining Protein Localization Evidence Scores
Set type: cellular component
Association: protein-cellular component associations from automated text-mining of biomedical literature
Measurement: association by text-mining

Genes (45):
- TAB1 (TGF-beta activated kinase 1 (MAP3K7) binding protein 1)
- MAP3K7 (mitogen-activated protein kinase kinase kinase 7)
- TAB2 (TGF-beta activated kinase 1 (MAP3K7) binding protein 2)
- TIFA (TRAF interacting protein with forkhead associated domain)
- RIPK3 (receptor interacting serine/threonine kinase 3)
- TRAF6 (TNF receptor associated factor 6)
- TRIM5 (tripartite motif containing 5)
- SKAP1 (src kinase associated phosphoprotein 1)
- CCN6 (cellular communication network factor 6)
- USP4 (ubiquitin specific peptidase 4)
- CYLD (CYLD lysine 63 deubiquitinase)
- RIPK1 (receptor interacting serine/threonine kinase 1)
- UBE2V2 (ubiquitin conjugating enzyme E2 V2)
- ITCH (itchy E3 ubiquitin protein ligase)
- SOX5 (SRY-box transcription factor 5)
- RELA (RELA proto-oncogene, NF-kB subunit)
- FYB1 (FYN binding protein 1)
- SOX6 (SRY-box transcription factor 6)
- TNF (tumor necrosis factor)
- UBE2N (ubiquitin conjugating enzyme E2 N)
- NFKBIA (NFKB inhibitor alpha)
- SMAD7 (SMAD family member 7)
- ADAMTS5 (ADAM metallopeptidase with thrombospondin type 1 motif 5)
- MAPK14 (mitogen-activated protein kinase 14)
- SMAD6 (SMAD family member 6)
- MAP2K3 (mitogen-activated protein kinase kinase 3)
- ATF2 (activating transcription factor 2)
- MALT1 (MALT1 paracaspase)
- UBA52 (ubiquitin A-52 residue ribosomal protein fusion product 1)
- RPS6KA1 (ribosomal protein S6 kinase A1)
- BCL10 (BCL10 immune signaling adaptor)
- CNTN2 (contactin 2)
- CASP8 (caspase 8)
- WNT1 (Wnt family member 1)
- TNFSF10 (TNF superfamily member 10)
- TGFB1 (transforming growth factor beta 1)
- BMP2 (bone morphogenetic protein 2)
- BIRC2 (baculoviral IAP repeat containing 2)
- CXCL1 (C-X-C motif chemokine ligand 1)
- RFC2 (replication factor C subunit 2)
- BIRC3 (baculoviral IAP repeat containing 3)
- PRKN (parkin RBR E3 ubiquitin protein ligase)
- CASP7 (caspase 7)
- COL2A1 (collagen type II alpha 1 chain)
- JUN (Jun proto-oncogene, AP-1 transcription factor subunit)

Gene set: transforming growth factor beta activated kinase 1 complex
A protein complex that possesses protein kinase activity and activates the I-kappa B kinase complex (IKK) and mitogen-activated protein (MAP) kinases in response to TRAF6 signaling. It comprises the catalytic subunit TAK1 complexed to the regulatory subunits, termed TABs (TAK1-binding subunits). (Gene Ontology, GO_0097076)
